Transcription factor: SIX6 (SIX homeobox 6)
Species: Homo sapiens
Database: ChEA3 tissue library, all tissues
Content: genes co-expressed with the factor in samples of this tissue

Co-expressed genes (300):
NOC2LP1, PROS2P, PSPC1P1, TPM1, THAP1, RP5-1174J21.1, SAP30L, CCNQ, CTU1, DMRT3, RP11-481K16.2, DYNC2I1, RP11-667K14.8, HOMER1, MAGEF1, H2BW2, RBMXP4, ANO8, CTB-47B11.1, SFRP2, AC005019.2, RORB, RPL31P41, PMS2CL, ARL6,
CFAP77, CCDC18, CXCL12, SNX19, CCDC136, RPL26, ATOH7, RPL35AP15, SAP130, ZCCHC2, HSD17B2, TCEAL3, POP7, RP11-390K5.1, RNF144A, RP11-734J24.1, RP11-1305N21.3, AC093166.1, AC093106.6, RPSAP7, GBX1, ACYP2, RPL38P3, LGR4, RPSAP76,
RPL3P11, RPL21P112, BBC3, XPC, VSX2, RP11-296O14.1, TSPAN18, NIF3L1, RPL21P18, KIF7, DNAJC1, AC004129.9, TMSB4Y, CTC-470C15.1, PSPC1, RPLP1P13, RPL5P7, CRH, NSUN5, RPL17P25, FOXJ2, RPS20P24, STYX, RPL26P3, RPL17P20,
CTB-147C22.3, CERK, CTC-260E6.12, CCDC74B, RP11-395C3.1, CTD-2555K7.1, NSUN7, RP1-152L7.5, RP3-472M2.2, RP11-319C21.1, RPL23AP11, GGT5, MYL6P3, TEX30, NPY2R, DIPK1C, AC025750.7, EPM2A, RPSAP55, GS1-393G12.13, RP1-15D7.1, PDCD2L, RP13-258O15.1, ALG1L9P, AARSD1,
IMPG2, ILDR2, RP11-120B7.1, AC092651.1, GTF2F2, TSPAN2, AC013267.1, SAPCD1, RPS7P8, RPS15AP11, LRRC42, CTA-242H14.1, RP11-325L12.3, RBP3, AC015977.5, OR7E14P, H3P12, RPS20P2, CCDC34, RP11-382N13.3, RPL23AP24, RPL7AP73, RP11-11M20.2, HFM1, HNRNPA1P55,
RP11-244N20.7, INTS10, TERF1, POU4F2, RPL34P26, XPNPEP1, RP11-796G6.1, RP4-535B20.2, RP11-359H3.1, SLC1A7, GPX7, MED22, CNN1, H3-3A, CICP3, NEUROD4, E2F7, IMMP1L, GAL3ST3, ZIC5, PSIP1, RPS7P1, AC005534.6, SSR4P1, RPL12P25,
FRZB, CFD, TXNDC17, RPL31P3, NAP1L4P3, RP1-128O3.6, LRP2, PTPMT1, LCMT1, AC006445.7, TMEM184C, RP11-950K24.2, RPS10P3, RPS24P17, GMNN, FZD10, RPL27AP8, RP1-228P16.1, RP11-3L10.3, RNF5, GAGE12B, HASPIN, TMOD3, USP42, RP11-496H15.2,
NR6A1, RP11-1072C15.1, CTD-2186M15.1, VRK1, RPS15AP24, PCARE, RPL19P13, LARP6, BBS7, RP11-26H16.1, RP11-50D9.1, REC8, GRPEL2, OSGIN2, RP11-67P15.1, RPL36AP48, RP11-20O24.4, RP11-235D19.2, RPS27P15, AC007365.4, SOX12, DACH1, RP11-53I6.1, CTB-50L17.2, STAC,
SKIDA1, NPM1P29, RFC4, RPL15P21, RP11-392O18.2, CTD-3222D19.2, CASP6, CTNNA2, TPRKB, DPH5, CDK2AP1, RPL11P5, KB-1247B1.1, LYLDT1, BMPER, SMC6, PTPRG, GAS1, ALPL, RPL21P116, TIMM29, RPL36AP39, RP5-890O15.3, RPL12P17, LEO1,
LSM11, INPP5E, RP11-466F5.9, RP11-435F13.2, RPL17, FDX2, NBPF12, GLI2, MAB21L1, MSRB2, FAM177A1, MTND3P25, COL2A1, CRYGS, EEF1GP4, CHD7, RPL12P21, TMEM88, RP1-182O16.1, RPS8P3, RP11-251G23.2, RUVBL1, BTF3P5, UQCC4, MLF1,
CHST1, NIPA2, SLC31A1, RP3-486D24.1, CLVS1, RPL12P41, RP11-112N23.1, RP11-275I14.2, AC012065.5, PC, ARHGEF4, RP11-115A14.1, HMGN3, NRL, ERCC3, RP11-83M16.1, MSH2, RP13-512J5.1, NUDT17, RPS15AP38, RP11-463O9.1, RPL21P5, RPS11P6, AQP6, RP11-366M4.2,
MATCAP2, AC069154.4, AC093716.1, TBCAP2, ANKRD33B, RPS18, MSANTD3-TMEFF1, TCF7L2, RPL17P26, WDR86, SIRAL1, EID2, CCNO, RPSAP11, CENPV, CSF1, ZNF423, RAB11FIP3, PSMC1P9, RPL21P107, RP11-280O24.3, RP11-165H4.2, AC093826.1, CTD-2574D22.6, RP11-690D19.1
